# Monobenzone

Organism: Homo sapiens
Source: DSigDB
Evidence: text mining of abstracts

Genes named with it (14):
- BBS9 (Bardet-Biedl syndrome 9): PMID 24010292, 23705354, 24823372, 22799031, 24927419, 24274266
- BCL2 (BCL2 apoptosis regulator): PMID 22348959, 23023341, 20538052, 20410645, 24263411, 20187987
- CASP3 (caspase 3): PMID 20538052, 22982777, 24263411, 20187987, 23441618
- CDT1 (chromatin licensing and DNA replication factor 1): PMID 22225542, 24530447, 24530447, 23983799, 24896195, 24896195
- CFB (complement factor B): PMID 22741457, 23802446, 23825991, 24379822, 23433072, 21299139
- GLI2 (GLI family zinc finger 2): PMID 23762124, 21319773, 20428679, 20192247, 22711544
- IL6 (interleukin 6): PMID 23806866, 22696056, 20839771, 24687774, 22711544
- INS (insulin): PMID 22118756, 22899105, 24381639, 22899346, 23865347, 22348789
- MPO (myeloperoxidase): PMID 22895104, 20649941, 21856428, 21565763, 19933494
- PHETA1 (PH domain containing endocytic trafficking adaptor 1): PMID 20816933, 20393707, 22095552, 22811322, 23145786
- PLXNA3 (plexin A3): PMID 21833851, 22366681, 22842410, 22558074, 23954324
- SLC7A1 (solute carrier family 7 member 1): PMID 23270943, 23936259, 22841519, 22240061, 22895104, 20649941
- TNF (tumor necrosis factor): PMID 21875661, 21319773, 24076395, 24076395, 24755250
- TYR (tyrosinase): PMID 21326294, 25063282, 20297841, 20411402, 22878208, 21946069
